GO term: sodium-dependent organic anion transport
Species: Drosophila melanogaster
Database: Gene Ontology annotations
Description: The directed, sodium-dependent, movement of organic anions into, out of or within a cell, or between cells, by means of some agent such as a transporter or pore.
Identifier: GO:0043251
Parent terms: is a transmembrane transport
Aspect: biological process
Evidence codes: ISS sequence or structural similarity

Genes annotated directly (2):
- CG11655 (uncharacterized protein): involved in, ISS
- CG9903 (uncharacterized protein): involved in, ISS
